# ZNF337 (zinc finger protein 337)

Organism: Homo sapiens
Source: ChEA3 tissue library, innate immunity
Content: genes co-expressed with the factor in samples of this tissue

Co-expressed genes (300):
AGPAT4, CEP250, TCEAL3, MRFAP1, SAFB, ENO2, CIRBP, TRIB2, HTATSF1, GFOD3P, BEX3, ARHGEF25, TCEAL4, MTURN, MAP9, PPFIA4, CLIP2, KDM1A, ACAP3, FGF11, FEZ1, PHF14, NDRG4, TUSC1, RAB11FIP3,
SHC3, GPRASP1, FAM171A1, CHD3, SCG2, STK36, MSL1, NAP1L1, HNRNPDL, MAGED4B, RNF182, KLC1, IGDCC4, VANGL2, KIAA0408, RCOR2, GOLGA6L9, CACNA1C, OBSL1, HABP4, DIRAS1, GPRC5B, ARHGAP21, POU3F3, GAD1,
MAGED4, HMGN1, TRIM9, CBY1, PHF21B, ABCB6, NAPB, GID8, IRX2, PAFAH1B1, DENND2A, NTM, LRRC7, PPFIA2, EN1, CRMP1, ID4, KIF21A, CASTOR3P, TMEM132C, ZIC2, POU4F1, GAP43, MEGF8, HSDL1,
NINL, SLC22A23, TCAF1, NPAS3, ARMCX3, PAM, PAX3, BEX1, NES, RUNX1T1, TUBB2B, GRIA2, KIF5A, NUDT11, KIFAP3, LMTK3, SPTBN1, TRPC1, DPYSL4, CNN3, PTPRD, MAGEF1, DCLK2, CDH2, MDGA1,
SORBS1, GOLGA2P10, MYH10, ARFGEF3, PIP4K2B, CFDP1, PDZRN3, STMN4, PGAP4, KIF26B, CADPS, PURG, MYEF2, AGAP1, NREP, ADCYAP1, TCEAL2, SOX11, KAZN, NMNAT2, PLXNB3, MPP2, TMEM65, NSG2, SULT4A1,
DCLK1, NOVA1, SMARCA1, RBFOX2, SEMA6A, SDK1, CASD1, PRKAB2, ZNF334, PDZD4, PRR36, DISP3, GPM6B, ZIC1, SNAP91, KCNQ2, DCTN1, CCDC184, DACT1, SS18L1, DNAJB2, B4GALNT4, NAP1L2, CHD5, DAB2IP,
CADM4, ABI2, NCAN, COL1A2, SLC35F1, STMN2, IFT140, PFN2, SLAIN1, RGMB, DBN1, MEX3A, MPRIP, VEGFA, FNBP1L, PCP4L1, MAPK10, GRIK5, CBX1, CSNK1E, PTMS, USP22, MFAP1, DLG4, GNAO1,
SOX1, CLIP3, ZNF711, TMEM35A, IRX1, CORO2B, NAP1L3, CTNND2, KLHDC8A, GYG2, CASK, RCN1, ABHD17C, APLP1, SEMA6D, BASP1, ZIC4, ASPNAT, GSPT2, BAIAP3, DPYSL3, RTL6, AUTS2, LRIG1, ATP1A3,
DAB1, ZFTA, KIF3C, TTC3, DPYSL5, CACHD1, RFX4, DLG3, MAP6, ALKBH5, NFATC4, NDFIP1, MARK1, REEP1, TRAM1L1, MRFAP1L1, ARVCF, KIF5C, MAP1B, PTN, ELAVL4, SYT11, SCHIP1, FBXO11, OGA,
GDPD2, SEMA6C, ZBTB18, PJA1, C2orf72, ENAH, RAB6B, EFNB3, EBF3, MAPK8IP1, CACNG4, SALL2, CALB2, MLLT11, ENOX1, NDN, CEBPG, B4GAT1, NOS1AP, NUMA1, PROM1, DDAH1, SNAP25, AP000275.65, VAPB,
JPH4, MORN4, ZNF536, PCDHB10, NUDT3, MIR9-1HG, NHLH2, CRB2, NADK2, CPE, NCAM2, GOLGA2P7, CREBZF, ELMOD1, TUB, RBM6, CNR1, STMN3, GNG2, MN1, TMEM263, IL17RD, LRRN1, SLC25A4, SYT4,
KIF3A, HEY1, CTNNA2, DDR1, CACNG8, FIBIN, MCHR1, DZIP1, PBX3, STOX2, TMEM178A, DLG5, KDM3A, TMEM132D, EBF2, CD24, CPLX2, APP, PCDHGB7, ZNF853, GPRASP2, EXTL3, CNTNAP2, PNMA2, BRSK2
